Organism: Macaca mulatta
Source: Gene Ontology annotations
Aspect: molecular function
Evidence codes: IBA biological aspect of ancestor; IEA electronic annotation

Genes annotated directly (5):
- SLC22A1 (solute carrier family 22 member 1): enables, IBA; IEA
- SLC22A2 (solute carrier family 22 member 2): enables, IBA; IEA
- SLC22A3 (solute carrier family 22 member 3): enables, IEA
- SLC22A4 (solute carrier family 22 member 4): enables, IEA
- SLC22A5 (solute carrier family 22 member 5): enables, IEA

Further genes annotated to more specific terms (8):
SLC16A9 SLC22A15 SLC22A16 SLC25A19 SLC25A20 SLC25A29 SLC44A4 SLC6A14

GO term: quaternary ammonium group transmembrane transporter activity
Enables the transfer of quaternary ammonium groups from one side of a membrane to the other. Quaternary ammonium groups are any compound that can be regarded as derived from ammonium hydroxide or an ammonium salt by replacement of all four hydrogen atoms of the NH4+ ion by organic groups.
Identifier: GO:0015651
Synonyms: quaternary amine transmembrane transporter activity; quaternary ammonium compound transporter activity
Parent terms: is a transmembrane transporter activity
Child terms with annotated genes: amino-acid betaine transmembrane transporter activity (3); carnitine transmembrane transporter activity (6); O-acyl-L-carnitine transmembrane transporter activity (2); thiamine pyrophosphate transmembrane transporter activity (2)
